Organism: Homo sapiens
Source: Enrichr library GO Biological Process 2026
Set type: genes annotated to a Gene Ontology biological process
Resource: http://www.geneontology.org/

Genes (19):
- APOD (apolipoprotein D)
- CSPG5 (chondroitin sulfate proteoglycan 5)
- DHFR (dihydrofolate reductase)
- DPYSL3 (dihydropyrimidinase like 3)
- FLRT3 (fibronectin leucine rich transmembrane protein 3)
- FOLR1 (folate receptor alpha)
- MAPK8IP3 (mitogen-activated protein kinase 8 interacting protein 3)
- MORN4 (MORN repeat containing 4)
- MTR (5-methyltetrahydrofolate-homocysteine methyltransferase)
- NREP (neuronal regeneration related protein)
- P2RX4 (purinergic receptor P2X 4)
- P2RY12 (purinergic receptor P2Y12)
- PLCG2 (phospholipase C gamma 2)
- RTN4RL1 (reticulon 4 receptor like 1)
- RTN4RL2 (reticulon 4 receptor like 2)
- SARM1 (sterile alpha and TIR motif containing 1)
- SOD1 (superoxide dismutase 1)
- TREM2 (triggering receptor expressed on myeloid cells 2)
- TYROBP (transmembrane immune signaling adaptor TYROBP)

Gene set: Response to Axon Injury (GO:0048678)
